PMC6563615-NIHMS1526527-supplement-dataset 2.xlsx-Sheet1-migratory MDAMB231 Down
Homo sapiens, Enrichr library Rummagene signatures

Study: PMC6563615
Set type: gene sets mined from supplementary tables of open-access papers
Resource: https://rummagene.com/

Labelled down (764):
SCARA5, S100A3, PARP9, TNFRSF10D, LHFPL4, TRPM4, TSC22D3, SDC2, DENND2D, MATN2, PSG8, NPC1L1, PLSCR4, TMEM102, FA2H, ARHGAP24, SARDH, COL1A2, CXCL3, UNC93B1, FUT2, PAOX, KLHL35, WDR90, HS3ST3B1,
DRAM1, UNC119, KLHL24, GRTP1, GPRC5C, GSTK1, POMT1, TSPAN15, TNFRSF10A, ABCA1, SULT1A2, NLRX1, RNF224, HSD3B1, PHYHD1, ASS1, MAGED2, LHX6, ABHD18, GFI1, SOD2, TNFRSF10C, ELF3, CPVL, PCSK4,
SNN, OTULINL, TSPAN13, KAZALD1, BCL3, ATG16L2, CYP3A5, PLA2G4A, CA9, TFEB, RTKN, MYPN, CCDC106, CYTH4, KRT86, MR1, LRRN3, ORAI3, TMEM132A, GFAP, SEMA3F, LRRC7, CA12, VAMP1, NFKBIA,
AMY1B, GBP3, MLXIPL, WNT11, NEK8, WFDC2, PIP5KL1, KLRC2, SYT12, ENDOV, CDKN1C, TRPT1, JUP, SEMA4G, SRD5A3, IDO1, SIRT3, BAZ2B, EDN2, ALPG, APOBEC3G, CXCL1, GGT1, PLPP1, FCGRT,
MAP3K8, TNFRSF9, CTSF, PHLPP1, MEI1, THTPA, TRADD, EFEMP2, CRTAM, LOX, CALHM3, ADM, PLAAT3, EDNRB, ANO9, PARP3, ZBTB3, SERPINA5, ACSF2, SPON2, GET1, SEMA3B, SULT1A4, FZD5, SLC29A4,
SORBS2, LNX1, ACSS1, ICAM1, PABPC1L, MAL, ELMO3, TPCN1, TNFAIP2, THEM6, RORA, ZNF287, ASB13, TGM1, ISYNA1, ABCA2, GRIP2, PDZK1IP1, MPG, FOS, ZNF446, PTGES, HAUS5, LPAR5, H2BC5,
PSG7, TNFRSF11B, PYROXD2, FAM13C, TBC1D17, PLD3, COL4A5, TFF2, TMC8, IGSF8, APOBEC3H, HPN, ALDOC, MAN2C1, MARCKSL1, ANG, BHLHE41, PGC, FBXO44, SLC29A3, ITM2B, IFIT2, HMGCL, CCDC40, ACCS,
SAT1, IQSEC2, STK36, ANKRD9, NOMO3, RXFP4, MAP6, RGL3, EBI3, KLRC1, HELZ2, MVP, SSBP2, LAMA5, ZSWIM4, TUBG2, CCNG2, HTRA1, CCDC148, EGLN3, PLA2G6, SPINT2, TCP11L2, ZC3H12A, AMY2B,
SLPI, HSPA2, COL9A2, SLC25A29, DPP7, SENP8, ARSA, PECAM1, CD14, NXPE4, GALNT12, NINJ1, PIDD1, PECR, LRG1, CDH16, RMDN2, APOA1, CCL26, SCNN1A, MT-CO1, RHOT2, PDE7B, TMPRSS3, ZNF692,
MTARC1, ACADVL, IKBKE, PSG6, NUDT6, CEACAM7, MAMDC2, YPEL1, KLF2, AQP6, PRRG2, PSG3, ISG20, MRPS6, CEBPD, GGT2P, TGFBI, FAM20C, MAFB, LSP1, PDE4B, SLC34A3, GPR37, SULT1A1, H2AC8,
VWA1, GHDC, IRF2, FHIP2B, DIXDC1, IGFBP6, KLHL12, SYT8, GTF2IRD2B, GPRASP1, MATCAP1, ADAM28, TNFRSF8, VILL, EPOR, HPS6, UGT2B7, ALDH3A1, PTGS2, ACOT8, STARD10, SLC2A5, ABHD8, DRC12, INPP5E,
ULK3, TSPAN33, ACBD4, TTLL3, MAP2K6, IFIT1B, CRACR2B, LDHD, SPDEF, ICA1, HSD3B2, ARMCX4, CLIC3, FBXW9, P3H4, ADAM8, UBE2L6, UGT2B4, CALCRL, FPR1, FKBP8, IL17RC, MAGED1, CDON, MYO1F,
ARMH1, LRSAM1, SPAG4, SAA1, TOMT, SSH3, FN1, MUC1, NUDT18, PDCD4, STK25, MX1, REEP2, NMRK1, AK9, RRAD, SDR16C5, SAA2, CCDC24, CXCL2, MICALL2, L3MBTL1, ANKRD65, CEACAM6, BCAM,
HEXD, SSTR2, MKNK2, ATOH8, AMY1A, ECHDC2, LGALS12, ZNF558, CYP1B1, P2RY6, SLC35B2, RTN4RL2, DDIT4L, MYH3, GALE, ANGPTL2, TMEM53, CX3CL1, SLC26A6, ENO3, CDK19, TMEM143, ISM2, PHYHIP, HEXIM1,
RAB37, SLC12A8, CERS4, GAA, ST8SIA5, MOV10, ABCG1, TRPV2, SRSF12, ANKZF1, CA2, TKFC, FUT2BP, PLEKHS1, GDF15, LRRC73, FOXQ1, SERPINI1, DYNC2I1, SPINK4, GRB7, FCHSD1, VSIR, CHST12, GTF2IRD2,
CTSA, AVPI1, SCRN2, SEZ6L2, APOBEC3B, GBGT1, PSG9, FST, RNF187, AKR1B1, CNKSR1, BCAS3, AMY1C, ALPP, CD83, GGTLC1, CARMIL1, NOXA1, NEIL1, DUOXA1, TBC1D8, XPC, PIGQ, COL12A1, NGFR,
SLFN5, TMEM175, SELPLG, TMEM134, KNDC1, ADCK5, TRAPPC6A, NEK11, PAQR8, ALKBH7, UGT2B28, RANBP3L, RBM43, HEXIM2, SH2D6, RNF207, PLLP, NLRP12, HTRA3, RGN, TMEM169, FOXRED1, RAB24, LRRC40, CCDC157,
MAOB, CUEDC2, PLEKHH3, SECTM1, UGT2B11, NAGLU, PI16, FCSK, RNF123, ALDH3B1, PSG1, BDH2, FBXL8, NRBP2, VTN, NARF, RGS2, IL10RB, NEDD9, ABCA7, PLA2G4D, TNFSF10, P4HA1, RSPO3, STING1,
TYMP, SNAI1, TMTC4, AQP3, MYLIP, NR4A1, NPAS1, DOK4, KLKB1, CTSD, PSG4, HAS3, ABTB1, MINDY1, TSPAN31, TCF25, NDRG4, SPTSSB, NEURL3, CBX8, PLD2, TNFRSF18, SERPINA3, FBXO2, MAPK10,
CRELD1, THBS3, NFKBID, CXCL11, GLT8D1, GGT3P, PCYT2, ENKD1, DNASE2, CCDC61, ASB9, FDXR, H1-2, CDK5RAP3, APOBEC3D, TFF3, NR2C1, CMYA5, ZCWPW1, INHA, ENGASE, CCS, HHIPL2, CPT2, EPSTI1,
LRRC75B, ID1, SERPINI2, PROM2, EZH1, DEPTOR, B4GALT7, UGT2B10, NNMT, LIPH, KLRC4, GUSB, LGALS3BP, DBP, DEPP1, TET1, IFNGR1, NOMO1, SPPL2B, ZFTRAF1, GBP1, DNAH11, IFITM3, SMIM14, TMC6,
HGFAC, SPATA7, TBCK, CPEB2, CITED1, COL1A1, CUL9, ENTPD4, SRGAP3, COQ8B, FGFBP1, ALPI, CSF1, SIGIRR, METTL25B, MMP1, VSTM2L, SLC49A3, ANXA8, GALK1, PEX10, ACAD10, HOOK2, UBA7, IMPA2,
EPHX1, CYP3A43, OSBPL7, SYTL1, CD34, NIPSNAP1, TMEM80, ANKRD13D, FMO4, OBSL1, ID2, DDO, SMPDL3A, RABGGTA, FBXW4, CYB5D2, SLC16A5, ATP2B2, ZFP14, TARS2, CA14, ARHGAP25, TIMP3, PARP10, GGTLC2,
AP1G2, SIAE, SHOC1, SPINT1, KRCC1, VIPR1, OSR2, NUDT22, SPATA20, ITGA10, DTX3, TM2D3, DOC2A, FRAT1, IFITM1, AOAH, KCNE4, C1R, ZNF775, DBNDD1, ITFG1, AQP5, H2AC4, SREBF1, RNF144A,
RCCD1, SERPINE2, BOLA1, TMEM203, ICAM5, HYAL2, MYRFL, CPE, GSN, PGAP2, PHOSPHO1, SPIRE2, RTN1, CEACAM1, FBXL6, IBTK, APBB3, PBXIP1, COL9A3, TSPAN8, DDIT4, IFIT1, LTBP4, ACADS, DIPK1B,
MINPP1, TMEM128, ADGRD1, SLC7A4, SGK1, DAPK2, SCN1B, ETFB, ASIC1, EFNA1, UGT2B17, FOSB, NOMO2, VPS9D1, GADD45G, NR1H3, SNCG, RASSF4, TNFRSF10B, UGT2B15, BTG1, AHI1, SLC33A2, CREB3L4, TPD52L1,
CRIP2, METTL27, ZMYM3, FUCA1, TRABD, KRT17, NEBL, OCEL1, CDK10, CDK18, FBLN7, SHFL, GPX2, ZNF557, PPP1R3C, ACKR3, DYNC2LI1, TOGARAM2, MXD4, GSTM4, NGEF, TMEM38A, CTH, PDK2, HSF4,
NUDT14, PRICKLE4, PPOX, IFI35, RGCC, SULT1A3, GNPTG, RGS19, RERG, ROBO3, GBP2, CEACAM5, FAM234A, MMAA, TENT5A, MTG1, CCL2, APCS, PCLO, NDUFV2, KLHDC8B, PEX1, MAP4K2, TBX1, ANXA8L1,
SEPTIN4, TCIRG1, SCG2, CLDN2, SUSD2, PITPNM2, IL2RG, APOE, SLC1A7, CAPN8, FRY, MIEF2, SLCO4A1, CITED2, IL6, RNF215, KCTD18, ZAR1L, OAS1, GRN, MMP13, LAMA3, KLC4, LRTOMT, VWA5A,
AIP, RSRP1, AMY2A, TMEM129, REX1BD, PGF, GPR143, SERPINB1, LOXL4, RORC, PTPN6, TAPBPL, SUMF1, SLC25A11, TCEA2, SERPINA1, MEIOC, ST6GALNAC1, AGR2, BEND3, RNASET2, ARL4D, NTS, MX2, OMA1,
EHHADH, GGTLC3, ZNF467, RHPN1, ZNF879, TM7SF2, MYCBPAP, CHST2, IFIT3, APOBEC3F, CUZD1, PCED1A, DCAF15, CYS1
